# KPTN

Organism: Homo sapiens
Source: miEAA, NPInter mature

microRNAs (14):
- hsa-miR-378c
- hsa-miR-3153
- hsa-miR-525-3p
- hsa-miR-642a-5p
- hsa-miR-22-3p
- hsa-miR-769-3p
- hsa-miR-548s
- hsa-miR-203a-3p
- hsa-miR-759
- hsa-miR-450b-3p
- hsa-miR-520a-3p
- hsa-miR-378b
- hsa-miR-378a-3p
- hsa-miR-422a
